Organism: Drosophila melanogaster
Source: Gene Ontology annotations
Aspect: biological process
Evidence codes: IEA electronic annotation

Genes annotated directly: involved in, IEA (5):
Cad96Ca, Lamtor2, Lamtor3, pll, tor

Further genes annotated to more specific terms (221):
DENR Shc siz Alg-2 Rox8 Iru Wdr59 hppy BHD CG34393 Gadd45 Lamtor1 Myd88 Alk CNT2 CG30440 Cka Egfr babo ds Mo25 pHCl-2 slim msn ALiX
mir-7 betaggt-I dco Usp47 Sur-8 drk AIMP3 mnb put Mer ben RagA-B mir-79 Cdc37 Schip1 TP53INP Ced-12 Tcs5 Nup44A Stlk DopEcR Takl1 Rac1 PDZ-GEF Strip
Cul4 Vav Lpin POSH Gbp1 Tnks Sos IKKbeta Src42A spi Prp4k CG2113 Erasp Nf-YB Usp32 crc trr sigmar sNPF Socs16D chico mir-306 Slmap InR Mgtor
Nox dnt 14-3-3zeta TrpA1 CG43658 sqa ft CG43102 drl Traf6 Akt M1BP Vap33 tkv Hmgcr Pura ed Fnta jeb Leash Exn Ptp61F PVRAP cnk ksr
Hsc70-3 spg RhoGAP1A Rab3-GEF mbc rpr Fbxl7 rdx grnd vn btl pyd cyst PEK bnl Drl-2 RhoGEF4 Raf Ir64a myo Wnt2 CycD Crk Cdc42 Pvr
CG15643 Ddr Traf4 Lnk Csk Git Pde8 crb Ir8a dpp Mnn1 CG46491 pzg Lst8 ave Tao gig Lamtor4 melt Rheb Rae1 Mob4 14-3-3epsilon Pi3K92E ex
mTor Fgop2 Ir92a Pez AMPKalpha slpr CYLD Tsc1 kibra Trpml Dhx15 CG3630 CG42638 NSD Sin1 lncRNA:Hsromega RagC-D Recs1 CG7369 DJ-1alpha Efa6 htl Sumo RtGEF Sec13
Lpt lig Clbn Hipk RhoGEF64C Tak1 Lkb1 pod1 l(2)gl rictor elgi Wdr24 step Pdfr CG9098 ptc DCAF12 Art4 PsGEF Ask1 CG42674 Rap1 spoon Lamtor5 Cdk4
Mos sNPF-R Atg9 CycG wit Duba wcy CG4853 Pvf1 Pax CG15611 alpha-Spec RhoGEF2 Uev1A mir-8 Ras85D Orai egr mio Pka-C1 Pp1-87B

GO term: positive regulation of intracellular signal transduction
Any process that activates or increases the frequency, rate or extent of intracellular signal transduction.
Identifier: GO:1902533
Synonyms: positive regulation of intracellular signaling chain; up regulation of intracellular signal transduction; up regulation of intracellular signaling chain; up-regulation of intracellular signal transduction; up-regulation of intracellular signaling chain; upregulation of intracellular signal transduction
Parent terms: is a positive regulation of signal transduction; is a regulation of intracellular signal transduction
Regulates: positively regulates intracellular signal transduction
Child terms with annotated genes: positive regulation of TOR signaling (44); positive regulation of intracellular steroid hormone receptor signaling pathway (6); positive regulation of hippo signaling (42); positive regulation of canonical NF-kappaB signal transduction (6); positive regulation of MAPK cascade (74); positive regulation of calcium-mediated signaling (7); positive regulation of small GTPase mediated signal transduction (42); positive regulation of phosphatidylinositol 3-kinase/protein kinase B signal transduction (17); positive regulation of SMAD protein signal transduction (6); positive regulation of stress-activated protein kinase signaling cascade (2); positive regulation of cGAS/STING signaling pathway (1); positive regulation of cAMP/PKA signal transduction (1); positive regulation of non-canonical NF-kappaB signal transduction (1); positive regulation of signal transduction by p53 class mediator (2); positive regulation of cell cycle checkpoint (1); positive regulation of SREBP signaling pathway (1); positive regulation of intrinsic apoptotic signaling pathway (3)
